PMC4432801-table 1.xls-down-Gene Symbol
Homo sapiens, Enrichr library Rummagene signatures

Study: PMC4432801
Set type: gene sets mined from supplementary tables of open-access papers
Resource: https://rummagene.com/

Labelled down (294):
UBE2B, SSU72, PDLIM5, PWWP3B, H2BC5, SLC2A3, MAP4K5, SLC1A3, PEX10, GJB2, PSMB9, SEH1L, BPNT1, DHRS2, DSEL, CITED1, H2AC4, FCHO2, CTDSP1, SLC48A1, PALM2AKAP2, FAM222B, NUDT11, STAU2, TBC1D5,
ERICH1, CCDC122, CEP68, KIAA1549, TNFRSF21, ATP8B2, ARRB1, APOBEC3H, KCTD2, MYH10, NFAT5, SNX17, MDK, SLC16A4, LPL, LRP3, GPRC5A, HMOX1, HACD2, CMTM3, ANAPC5, TCF4, DHX9, HMGA1, SULT1C2,
CPNE3, TRIM14, CARM1, DAAM1, MICB, HIP1, EXOSC2, BCL11A, TP53INP2, VWA5A, MYO1C, SERBP1, FBLIM1, TNPO1, DAZAP2, NUDT10, UBE2I, MTA2, MGAT4A, SOX4, ELOVL7, ESCO1, E2F5, GCLM, SINHCAF,
USP7, MAP3K20, RPL15, BDP1, NEO1, EBAG9, OTUD6B, MATN3, IFIT2, TLCD3A, UBE2L6, SEPHS1, TIMP2, OSBPL8, RNF121, IL1RAP, AQP11, LETM1, PCMTD2, CDCA5, LGR5, GNB1, ELF1, FAM89A, ABHD3,
ARHGEF12, CDK4, CHST12, SIRT1, YWHAH, TMUB2, PPM1A, CCDC126, ALX1, ARAF, EXT1, XPR1, NCBP2L, CELSR2, PRRC2B, MED22, TAS2R14, HECA, RUNX2, NMB, MAP3K3, EIF4EBP1, FZD5, SUN1, IFIT3,
CTDSP2, ZDHHC23, ROBO1, MYRF, FSTL1, AQP3, SV2A, PIN1, TLR3, SLC19A2, PTAR1, STXBP6, CCDC50, USP2, APOBEC3D, RSL1D1, PHLDB2, H1-2, ZNF706, CARMIL1, DUSP9, MED8, RNGTT, BMP7, TMEM245,
DDIAS, H2AC8, HPGD, IDH2, TOLLIP, MTMR1, THAP2, ABCD3, TAPBP, CAPN15, ITGB5, IFIH1, FTH1, TMEM109, WASL, BCAT2, ALS2, LONRF1, SURF4, ATG5, ZNF711, CHAC2, APOBEC3G, FRMD5, DRC8,
IL6ST, SLC25A19, MYO10, CMTM4, SLC2A13, PCYOX1L, RIGI, JMJD8, RABGAP1L, E2F3, TGFBR3, WAC, MED28, APOBEC3B, ARHGEF18, CXCL12, TMEM106B, H2BC13, GCHFR, EGLN3, BOD1L1, TPRN, APOLD1, QSER1, RECK,
FOXF2, GCH1, STMN3, NCBP2, RAB31, PPP2R1B, MAB21L1, SLC2A14, EFHD1, IL27RA, MZT2A, IL18R1, TMTC4, COL5A2, TIA1, LUZP1, HOXD13, PCK1, VMA22, IGF2BP2, KMT5A, RAB3D, RDH11, MICA, NINJ1,
SEC23A, LZTS1, PRP4K, APOBEC3F, OPN3, KCTD12, SLC66A3, CHCHD5, EFNA1, SLC36A1, SYNGR1, EOGT, ELL2, DHCR7, CBX6, ERBB3, GPD1L, DEPP1, ARL2, CFL1, NFE2L2, DCP1A, CCNG2, MZT2B, CEP104,
GLRX, KLHL28, AMMECR1, PLAAT3, ECE2, MRPL19, SPEN, HSPH1, SMIM3, B4GALT5, KCTD10, HACD1, CA2, ADCY1, MSI2, SDCBP, ELAVL1, FOXN2, TMTC3, VMA21, UGCG, E2F7, STAT1, MDFIC, SNX6,
AP1M1, TBC1D2B, DSC2, FBXO32, CNIH4, RAB27A, HMGB1, SENP1, TNIP1, PPP6C, B4GALT7, MARCKSL1, SGO1, TRDMT1, PDE5A, NDRG1, TEAD3, MINK1, G3BP1
